microRNA set: GO0007520 myoblast fusion
Species: Homo sapiens
Database: miEAA, miRWalk GO mature

microRNAs (33):
- hsa-miR-26a-5p
- hsa-miR-324-5p
- hsa-miR-324-3p
- hsa-miR-9-5p
- hsa-miR-331-3p
- hsa-let-7e-5p
- hsa-miR-26b-5p
- hsa-miR-122-5p
- hsa-miR-149-5p
- hsa-miR-124-3p
- hsa-miR-335-5p
- hsa-miR-7-5p
- hsa-miR-193b-3p
- hsa-miR-183-5p
- hsa-miR-484
- hsa-miR-296-3p
- hsa-let-7e
- hsa-miR-455-3p
- hsa-miR-92a-3p
- hsa-miR-590-3p
- hsa-miR-1296-5p
- hsa-miR-877-3p
- hsa-miR-320a-3p
- hsa-miR-101-3p
- hsa-miR-32-5p
- hsa-miR-34a-5p
- hsa-miR-30c-1-3p
- hsa-miR-320c
- hsa-miR-29b-3p
- hsa-miR-1-3p
- hsa-miR-425-5p
- hsa-miR-155-5p
- hsa-miR-30a-5p
